Organism: Homo sapiens
Source: miEAA, miRTarBase mature

microRNAs (2):
hsa-miR-152-3p, hsa-miR-181a-5p

microRNA set: MOSPD1
